Set: TG(20:1(11Z)/20:2n6/22:6(4Z,7Z,10Z,13Z,16Z,19Z))
Species: Homo sapiens
Database: Harmonizome dataset HMDB Metabolites of Enzymes
Link: http://www.hmdb.ca/metabolites/HMDB50640
Set type: metabolite
Association: protein-metabolite associations by manual literature curation
Measurement: association by literature curation

Genes (34):
DGAT2 MOGAT3 CPT1A APOA5 MOGAT1 APOC3 MOGAT2 PNLIPRP2 PNLIP APOA1 CPT1B CPT2 APOB PNLIPRP1 CEL APOE LIPE LIPF PNPLA4 CES1 SLC27A1 P4HB PLB1 PNPLA3 APOA4
LIPG DGAT1 LIPC MTTP MGLL LPL LIPA CETP CD36
